Transcription factor: Tnf (tumor necrosis factor)
Species: Mus musculus
Database: TFLink, small-scale evidence

Targets (2):
- Casp3 (caspase 3): inferred by curator [TRRUST]; PMID 20080763, 29087512
- Mmp9 (matrix metallopeptidase 9): inferred by curator [TRRUST]; PMID 29087512, 20332214
